Organism: Gallus gallus
Source: Gene Ontology annotations
Aspect: molecular function
Evidence codes: IEA electronic annotation

Genes annotated directly (1):
- ZBTB43 (zinc finger and BTB domain containing 43): enables, IEA

Further genes annotated to more specific terms (1):
MTOR

GO term: RNA polymerase III general transcription initiation factor binding
Binding to an RNA polymerase III transcription factor, a protein required to initiate or regulate transcription by RNA polymerase III.
Identifier: GO:0001025
Parent terms: is a general transcription initiation factor binding
Child terms with annotated genes: TFIIIC-class transcription factor complex binding (1)
